Organism: Rattus norvegicus
Source: Rat Genome Database disease ontology annotations
Evidence codes: ISO sequence orthology; ISS sequence or structural similarity

Genes annotated directly (3):
- Gatad2b (GATA zinc finger domain containing 2B): ISO from ClinVar PMID:25741868
- Podxl (podocalyxin-like): ISO from ClinVar PMID:26864383
- Prkn (parkin RBR E3 ubiquitin protein ligase): ISO from OMIM; ISO from ClinVar PMID:10072423; ISS from MouseDO

Disease: Parkinson's disease 2
An early-onset Parkinson's disease that has material basis in mutation in the PRKN gene, which encodes parkin RBR E3 ubiquitin protein ligase, on chromosome 6q25.2-q27.
Identifier: DOID:0060368
Synonyms: autosomal recessive juvenile Parkinson's disease 2; autosomal recessive juvenile Parkinson disease 2; autosomal recessive Parkinson disease, early onset; early onset Parkinsonism with diurnal fluctuation; PARK2; PARK2-related disorders
Parent terms: is a autosomal recessive disease; is a early-onset Parkinson's disease; is a mitochondrial Parkinson's disease
